# Top 500 down genes for SARS-CoV-2 infection 48 hpi in human alveolar organoids for GSE152586

Organism: Homo sapiens
Source: Enrichr library COVID-19 Related Gene Sets 2021
Set type: gene sets from coronavirus studies: infection signatures, host interactors and screen hits
Resource: https://maayanlab.cloud/covid19/

Genes (454):
AKR1B1, NT5DC2, SIGMAR1, MGAT4B, TFRC, RCC1, DCAF13, RAB40C, AHCY, CCDC124, NDUFA12, PSMA7, COPS6, FITM2, TMEM147, SDHAF4, TRMT112, GADD45GIP1, NDUFS2, THOP1, PLIN2, PMPCA, PHB1, ACTL6A, FAM43A,
ALDH16A1, HSPA8, CMTM4, MAPKAPK3, HMGB1, DOHH, PYCR2, RASD1, YIF1B, OSGIN1, CDC20, AKR1C3, EFHD2, SNRPD1, CTSL, QPCTL, LIMK1, STUB1, CISD1, SLC6A20, GCSH, SPR, HMGA1, SURF2, CCT7,
ACO1, TNFRSF12A, MRPS2, STOML2, MDH1, STRAP, NAA10, FAM107B, HKDC1, SNRPD3, AREG, MCAT, ENDOG, DDX27, PPP1R14B, MRPS11, GPATCH4, RUVBL1, ETFB, MRPS35, EIF3B, IFRD2, REEP4, ESYT3, HSPD1,
GPX1, PEBP1, PTGES2, HACL2, AIMP2, ACAT2, PRDX3, PPIL1, GINS2, GCAT, CINP, NHP2, NME1, TIMM13, TRIM16L, MRPL4, PRDX2, SPSB2, TXNL4A, ADSL, TRIAP1, SNRPC, UQCRH, LAGE3, PRC1,
NAA50, RCN2, HSPBP1, TOP2A, TUBG1, DCTPP1, PEPD, RUVBL2, BABAM1, RPS26, CYC1, TRAPPC1, RAN, SAMM50, HSD17B10, NAP1L1, UQCC5, MTFP1, QDPR, RAB32, MTCH2, ATAD3A, FBL, NTHL1, PLEKHJ1,
TFB2M, RPS27L, IPO4, POLD2, SLC25A11, AADAT, HTATIP2, SAC3D1, PSMB3, SHMT1, PDHA1, ALDH1B1, TSFM, DCXR, AKR7A2, ODC1, BLVRB, ARMC6, FOXRED2, PARK7, COX8A, CHCHD2, UROD, NUTF2, ACSL5,
RPP25L, MRPL24, GNPDA1, EIF5A, DUOX1, RNASEH2A, NUBP2, PSMB6, LSM3, DENR, COA4, EIF4EBP1, PABPC4, RFC2, FARSB, NDUFB7, NPM1, POLR2I, IMPDH2, MRPL13, BCAT2, STX10, LBH, PYCR1, NABP2,
SRXN1, TOMM40, CCT2, COMTD1, ASPSCR1, KATNB1, HES6, UBE2M, TUSC2, IRAK1, PSME3, VDAC3, MRPS12, MLH1, POP5, DNPH1, RABEPK, GOT2, ORAI1, LSM4, ZDHHC12, MDH2, HNRNPAB, NDUFB6, ATP13A2,
CARS2, FH, CDK1, NUDT8, NPM3, IPO5, YBX1, SNU13, PRDX1, SNRNP25, ISCA1, TM7SF2, PKN1, SLC25A16, PSMB5, PCCB, EBP, NDUFS8, DPH5, EIF3K, GLS2, NDUFV1, LRRC45, TCP1, TBCB,
GSR, RSU1, PUSL1, PLP2, PFN2, TTLL12, SLC2A4RG, FTH1, TSPAN7, KLHL21, CMC2, GLRX5, TMEM106C, TUBA1B, CBX6, MRPS17, ZMYND19, NQO1, MRPL34, BIRC5, PIH1D1, MRPL55, NDUFS7, PGP, SSRP1,
GRHPR, AURKA, SP5, SUCLG1, TIMM50, CHCHD10, GDF15, NDUFS6, NAA38, RPS19BP1, FAH, CENPM, CDK4, MRPL15, TPD52L2, TRUB2, CEP55, SNRPF, TUBA4A, RRM1, TARBP2, OXCT1, PHYH, GGCT, PSMD14,
LSM10, ITGB1BP1, CNIH1, BOP1, MRPL41, BCL2L12, NAA20, PXMP2, PSPH, YIF1A, PTRH1, TPPP3, TIMM8B, NUDT1, ITPA, TOMM5, MRPL51, APRT, PRADC1, TMEM160, CACYBP, AURKAIP1, CLPP, TXN, MRPL37,
HDDC2, HDDC3, STK25, ACAT1, UBE2T, MRPL3, RRS1, COX6C, ALDH3A1, KLHDC3, ACAD9, CSRP1, NDUFAF2, TSPAN4, PRKAR1B, AP1S1, NOP10, NDUFB10, GPX4, SNRPE, PPP5C, MRPS28, ETFA, EIF3I, VAT1,
CHD1L, TSR3, PITHD1, MRPL12, SIVA1, DUS1L, NUDT5, POLR3H, HIBCH, ARHGDIA, CYCS, MRPS26, ABCB6, PDCD5, AMDHD2, DHFR, CCT3, RPL22L1, SLC33A2, UQCC3, HSPE1, RITA1, ZWINT, ROMO1, PLOD3,
COMMD4, NDUFB9, GPS1, TRIM16, MRPS16, SRM, KNSTRN, CCNB2, TALDO1, HMOX2, NR4A1, AKR1C2, SCARB1, TUBA1C, EBNA1BP2, MCCC2, DHRS13, SHMT2, SNRPB, MRPS23, ARRB2, ADORA2B, PC, GNPNAT1, LAMTOR1,
YWHAQ, SAE1, UQCRFS1, CHCHD1, TBC1D7, FAM177A1, TCTA, HADH, MLEC, TMEM141, POLR2E, AP2S1, ABHD14B, PGAM5, POLR3K, CTSA, MRPL20, TMEM120A, GHITM, PTS, GSTZ1, TUFM, CDKN3, UQCC2, UCHL1,
FTL, CKS2, INF2, CDCA7, CDC6, GCLM, FAAP100, NDUFB2, UQCRQ, PTTG1, MRPL52, SLC25A39, CCT6A, USP5, MRPS7, TIMM17A, CCNB1, SLC25A10, IMPDH1, BOLA3, TXN2, PLA2G4F, SLC27A4, XTBD1, ABRACL,
PTDSS1, B3GAT3, TRAPPC4, STMN1, TRAPPC2L, PIN1, SEPHS1, MLST8, NDUFS5, UBE2S, DTYMK, NDUFB8, THBS1, COPRS, PMVK, NUDT15, SAPCD2, UBL4A, GGH, LONP1, G6PC3, BAX, ALKBH2, RENBP, PRELID1,
MRPS34, RPS6KB2, SF3B5, APEH

Study: GSE152586
